Organism: Homo sapiens
Source: Enrichr library GWAS Catalog 2025
Set type: genes mapped to variants associated with a trait
Resource: https://www.ebi.ac.uk/gwas

Genes (10):
- ANKRD7 (ankyrin repeat domain 7)
- ARHGAP40 (Rho GTPase activating protein 40)
- CA10 (carbonic anhydrase 10 (inactive))
- CCDC85A (coiled-coil domain containing 85A)
- HS3ST3A1 (heparan sulfate-glucosamine 3-sulfotransferase 3A1)
- IQSEC3 (IQ motif and Sec7 domain ArfGEF 3)
- LSM8 (LSM8 homolog, U6 small nuclear RNA associated)
- SLC9A3 (solute carrier family 9 member A3)
- TMEM132D (transmembrane protein 132D)
- VASH2 (vasohibin 2)

Gene list: ANTI-THYROGLOBULIN (TGAB) LEVELS IN HASHIMOTOS THYROIDITIS
